G protein-coupled GABA receptor complex
Bos taurus, Gene Ontology annotations

A protein complex which is capable of G protein-coupled GABA receptor activity. In human, it is usually a heterodimer composed of GABA-B receptor subunits 1 and 2.

Identifier: GO:1902712
Synonyms: G-protein coupled GABA receptor complex
Parent terms: is a G protein-coupled receptor dimeric complex; is a GABA receptor complex
Aspect: cellular component
Evidence codes: IEA electronic annotation

Genes annotated directly (1):
- GABBR2 (gamma-aminobutyric acid type B receptor subunit 2): part of, IEA
